Organism: Homo sapiens
Source: ChEA3 tissue library, retina
Content: genes co-expressed with the factor in samples of this tissue

Co-expressed genes (300):
LPAR1, TNFRSF11B, FOXF1, HOXB4, COL6A3, SNAI2, HBD, SOCS1, ANPEP, PDE5A, HOXB3, RP11-404P21.9, CD248, CPED1, GALNT5, COL6A2, TRPA1, EMILIN1, MRGPRF, HOXB5, KDELR3, CHRM2, HOXA2, TNC, PAMR1,
RIPOR3, ZNF469, PCOLCE, HIC1, TWSG1, CCDC68, GPR20, PTGER2, BDKRB2, ABCC4, TEX29, ACTG2, DPP4, RP11-100G15.10, HOXA3, ANGPT1, LTBP1, PRRX2, ANO4, PDGFRA, PTGS1, HGF, RPL36P2, IL7R, ALDH1L2,
HOXA7, COL12A1, CCN4, RP13-461N9.2, TRHDE, CDC42EP5, HOXB2, COL1A2, TRPV2, S1PR2, CD109, SHISA3, HOXA5, ADAMTS2, CAVIN2, FOXF2, CLEC11A, EVA1B, FZD7, DSEL, APOBEC3C, TMEM119, CASS4, GBP3, CD44,
CTD-2210A23.1, RP1-140K8.3, IL1R1, RECK, SRPX, CASP1, RP11-686D22.7, ITGA2, SRPX2, BLID, HRH1, CTHRC1, COL5A2, CREB3L1, SLFN11, BDNF, HOXA4, BDKRB1, CAVIN3, RPL17P40, LY96, RP11-861L17.2, COL6A1, RAC2, SNRPGP5,
COL1A1, RP11-807C20.2, ICAM5, GREM1, HHEX, TBX3, WARS1, TPBG, RTL1, MMP1, ARSJ, GRK5, SEPTIN11, WNT5A, GLIPR2, SHROOM2P1, SMURF2, TMEM200B, SLC7A11, PLAT, CD99, RP11-686D22.3, ADAMTS1, HOXB6, ARID5B,
CTD-2228K2.1, MT1L, CLDN11, KITLG, PPARG, TEK, KISS1, TWIST2, TRBV11-3, LTBP4, MRPS21P9, TBXAS1, IKBIP, CLMP, SKAP2, RCN1, ISG15, CDK2AP1, RP11-626I20.1, SH3RF3, WNT2, MICAL2, CKAP4, RP11-449L13.2, ACTR3,
RGS10, IKBKE, ACVRL1, AC096921.2, FST, BAG2, ZCCHC13, LACC1, WNK4, CDKN1A, LGALS1, RFX8, ILK, CCDC71L, RAI14, CDY4P, PCDH18, RAB13, TMEM87B, RAB3B, S100A11, RP11-424M22.1, TNFRSF19, ACO1, SIX4,
PLIN3, AHRR, TCF21, CAPZA1, CASP4, EIF2AK4, GNA12, NTAN1, ST3GAL1, MSANTD3, CDH13, ECM1, AC004911.2, RND3, AC093162.3, SEC24D, RAB43, PEAR1, ANTXR2, ADAM33, SERPINH1, PLOD3, HOXC8, TAF7L, ZCCHC24,
RP11-629O1.3, AC093616.4, AK5, DLC1, TRIM55, SLC1A5, FAS, TWIST1, LRRC17, TEAD3, GNB4, PARVA, RP11-15E18.5, ADGRE5, QSOX1, DDI1, STARD13, FRMD6, EFHD2, GPX8, RP11-98E6.1, VMP1, CAVIN1, SH3BP1, THSD4,
FAM114A1, PDLIM1, FGL2, IL15RA, LYPD1, BCL10, PHLDA2, CLIC1, SLFN12, AC108463.2, FKBP14, RUNX1, ACSL4, AC013474.4, RAP2B, CTB-75G16.1, DSE, PRDX6, AC006028.11, PMAIP1, POSTN, RAB7B, TPM4, RPSAP52, TRIM5,
NDUFB5P2, AC012362.3, ENG, CLIC4, CTD-2666L21.2, DUXA, AHNAK, GDF5, RP11-322D14.1, REXO2, AL049758.2, ABC13-47488600E17.1, RAB23, CAV2, VEGFC, CXCL10, ARF6, TBX5, G6PD, CAP1, AGKP1, NABP1, TPD52L2, RASL11A, FILIP1L,
TRIM21, NQO1, STARD5, HAS2, SEC13, PALM2AKAP2, SPATS2L, KRTAP1-5, MSN, COTL1, F3, GRIN3B, RAP1B, ANO10, UBASH3B, VN1R96P, RP4-682E18.1, NECAP2, SP140L, SNX6, RP11-21G15.1, NID1, POFUT1, TMSB10, HSPE1P21

Transcription factor: FOXL1 (forkhead box L1)
